Cholangitis
Homo sapiens, Harmonizome dataset DISEASES Text-mining Gene-Disease Association Evidence Scores 2025

A bile duct disease that is an inflammation of the bile duct. (Human Disease Ontology, DOID_9446)

Set type: disease
Association: gene-disease associations from automated text-mining of biomedical literature
Measurement: association by text-mining

Genes (990):
GPT, ABCB4, CRP, ALB, NR1H4, F2, GPT2, ABCB11, CEACAM5, TNF, KRT19, IL6, GPBAR1, CD4, NUP210, SEPSECS, AFP, DLAT, CYP7A1, SLC10A2, CD8A, IFNG, TGFB1, KRT7, ATP12A,
IL10, ATP4A, IL1B, SP100, SLC10A1, SLC4A2, FGF19, DNAL1, CCK, IL17A, SERPINA1, F3, INS, PKHD1, TP53, MADCAM1, KRAS, ATP8B1, SST, CYP8B1, SLC51A, NR1I2, CXCL8, IL2, NR0B2,
TLR4, IL4, NISCH, TNFRSF25, CLDN1, FOXP3, SCT, CFTR, CCL2, HLA-DRB1, NOD2, CTLA4, STAT3, MUC5AC, IL13, CD274, SCTR, CTNNB1, GCG, PRTN3, FUT2, ABCC2, CP, SMAD4, DCDC2,
LOXL2, FGFR4, IL1A, AKT1, FGFR2, EPCAM, CDKN2A, MUC1, CD68, IL22, SLC51B, MPO, CD1D, KRT20, CCL25, HP, EGFR, IDH1, MTOR, ACE2, ACTA1, SULT2A1, GGT1, PIK3CA, LTF,
PNPLA3, NCAM1, MUC2, IL5, ENPP2, TIMP1, CD40LG, PPARA, IL18, CD19, ACKR2, CDH1, MUC6, CLDN7, GGTLC3, PIK3CD, BRAF, ACE, PDCD1, NFKB1, CYP27A1, FTCD, PTPRC, ERBB2, CDX2,
PIK3CB, PIK3CG, CYP3A4, NR1I3, CD28, CCR9, FABP6, FGF10, PTGS2, CD40, CYP7B1, SPP1, ABCG5, CD34, KLB, XCR1, FN1, HGF, CXCR3, KIT, ICAM1, GAPDH, PPARG, FGF4, SOX9,
TNFRSF10A, TJP2, ARID1A, COL1A1, HNF4A, EGF, ABCC3, FGF3, TLR2, FGF7, CXCL10, CSF3, FGF22, FGF5, FGF17, FGF6, UGT1A6, OPTN, FGF16, ACTB, IL33, FGF20, KRT18, UGT1A1, FGF18,
SLCO1A2, CCR5, CCN2, AOC3, PXDN, SPINK1, PXDNL, FGF9, FGF8, CD80, ITGAM, ABCG8, UGT1A4, JAG1, GAST, CYP2E1, S1PR2, JUN, SLCO1B1, CARD9, BCL2, CHGA, FCGR3B, GPR35, CXCL1,
PPIG, MMP9, ALK, IFNA1, TJP1, CD1B, FCGR3A, CD1E, ALPI, PDPN, CCL20, UGT1A8, CD1A, VCAM1, CCR2, HLA-B, UGT1A10, IL2RA, CD1C, UGT1A7, ALPG, MME, ABCC4, GPC3, SYP,
CYP2D6, MMP7, PCNA, IDH2, MYC, DLST, TLR9, CCL5, LGALS3, GP2, CXCR6, CCR6, OCLN, LGALS3BP, CSF2, CD44, HLA-DQA1, LEP, ALPP, CD86, MYD88, PRF1, CCRL2, CCL4, IGF1,
IL23R, ALPL, IL12RB2, CD163, SLCO1B3, CCND1, SERPINC1, GZMB, XPR1, FASLG, CLDN14, JAK2, CX3CL1, GLP1R, CXCL9, CNRIP1, ASGR1, CASP3, PIGR, ATP7B, MAPK3, TGFBR2, SRC, TNFSF13B, PBRM1,
CA2, PNLIP, DPP4, ANXA11, KLRK1, CD207, SDC1, IL7, CLDN2, IL7R, IL15, ENO1, GNAS, TPMT, PTEN, CD27, NLRP3, ATG16L1, HLA-A, MUC4, ITGAX, TLR3, CCL3, BICC1, NOTCH2,
KIF12, CX3CR1, MMP2, CLDN16, CCKAR, STAT4, PECAM1, TRIM21, TOR1A, MST1, HIF1A, CYP1A2, PRSS1, TTR, ICOS, C3, CXCL16, AHR, ENTPD1, CYP39A1, ELN, LCN2, PRKACB, FGFR1, POMC,
CD38, CXCR2, PDGFRB, CKB, CKM, CLDN19, DBT, CKMT1B, CKMT2, REN, TBX21, BAAT, VWF, RNF43, TNFRSF1A, BPI, CD69, PPFIBP2, ONECUT1, HLA-DQB1, SPATA20, PROM1, LGR5, ITGAE, HFE,
UGT2B4, STAT1, KRT8, NRAS, DOCK8, CASP1, KDR, MET, CXCR4, ARG1, THBD, MLH1, CUZD1, SMAD3, UGT1A3, HNF1B, ADIPOQ, IFNA2, CXCL12, APOA1, SOCS1, CLDN3, MLN, HMGB1, RAG1,
TM6SF2, APOB, SERPINE1, TGM2, CES2, PPARD, PRKCSH, SOCS3, PRKACA, SELL, SH2B3, SOX17, CCR7, ESR1, CLDN4, CXCL5, IFNB1, HLA-C, BCHE, CXCR5, GLUL, S100A4, CD5, TNFSF15, FOXA2,
LOX, SNAI1, SMAD2, MRGPRX4, ELANE, UGT2B7, SREBF1, CELA3B, SEC63, GATA3, PDGFRA, FGF21, TNFSF12, MSH2, IL21R, FBL, HAMP, CLEC4F, EDN1, VNN1, IL9, TAC1, PRKACG, HMGCR, RAG2,
KMT2C, CDO1, CXCL2, AICDA, KLRB1, VIM, HNF1A, CLEC7A, SLC35A2, TGFB2, JAK1, S100A9, THY1, CTSG, CYP2C9, NR5A2, CELA1, TYK2, ANO1, F7, PKD1L1, PLG, HAVCR2, TGFA, IL17F,
MAF, GOT2, GUSB, LBP, UGT2B15, ELF3, TERT, LYVE1, S100A8, FGF2, MYO5B, BRCA1, PKD1, CCL21, TNFSF10, HMOX1, TLR7, AVP, PRSS58, NFKBIA, TLR5, CASP8, MMP1, GPC1, HLA-DQA2,
AHCYL1, CDH2, DNAH8, ENO2, USP53, UGT1A5, SLCO4A1, BCL6, UGT2A3, IFNA17, MUC16, PDCD1LG2, UGT2B11, PTPN22, NFE2L2, FUT3, MSLN, PKD2, PTH, TBL1X, CD79A, IRF5, VEGFC, TCFL5, FLT1,
AGT, BRCA2, KNG1, PIK3C3, TFF1, SLCO1C1, REG3G, PSMG1, ABCB1, IFNA13, PIK3C2A, IFNA4, LAG3, UGT2B28, GLB1, SIRT1, STK11, UGT1A9, SMAD7, IFNA16, A2M, ATM, INVS, UBASH3A, IFNA10,
IFNA7, IFNA6, LRBA, SELE, IFNA14, IFNA21, IFNA8, AIRE, IFNA5, IL23A, DENND1B, UGT2A2, REL, TG, MBOAT7, FCRL3, CD24, CYP2C19, UGT2B10, BACH2, UGT2B17, IRGM, FABP2, ADAMTS13, ARID2,
IL6R, CR2, ITGB6, FUT4, FAS, CXCL11, ITPR3, NT5E, ITGB2, MSH6, MCL1, RSPO1, B2M, ERBB3, B3GAT1, BCL2L1, ZFYVE19, SHH, CSF1, CES1, PYY, IDO1, AKR1D1, MMP3, PMS2,
MRC1, NPPB, NOTCH1, SCARB1, MARVELD2, VIP, CREB1, CD81, AREG, STAT6, CCR1, PDGFB, ANPEP, OSM, SSBP2, BAX, PKM, CXCL13, CD276, MUC5B, CRYGC, TNFRSF10B, MDM2, ERVW-1, B3GAT2,
CA9, PPARGC1A, ORM1, ADD3, CCL11, TPO, HSD3B7, RHOA, FOS, F11R, ANXA5, ACTA2, CD52, MAPK8, FCGR2B, GLI1, TNFAIP3, FGFR3, SLC5A2, DNTT, AQP1, NGF, ARG2, GIP, FOXO1,
CD9, ERV3-1, HSD17B13, LPAR1, TNFRSF12A, ADAM17, CD2, TMPRSS2, CTSB, SAA1, GSK3B, TNFSF11, ERVFRD-1, YAP1, TFF2, SSTR2, SSB, MMP13, APOE, PPHLN1, LRAT, FFAR2, RET, CYCS, OLFM4,
HDAC7, BIRC5, CXCR1, NTRK1, TNFRSF8, KLRD1, EGR1, HDAC9, PTGER4, LDLR, IL1RN, IL36R, WNT3A, SREBF2, TREM1, IL3, CCL1, THPO, LOC102723407, COL1A2, IL12RB1, CCL24, GOT1, NCR1, EPO,
SLCO2B1, KITLG, TCF4, SAA2, PRKCA, BAP1, PDHX, CLDN15, CTRB1, NOS2, FCGR2A, RUNX3, RETNLB, DEFB4A, DNMT1, IL10RB, LRG1, TLR1, HSPD1, IKBKB, CDKN1A, LTB, STAB1, IL1R1, CTRB2,
PDGFD, LOXL1, CLDN10, FABP1, STAT5B, CLDN5, CLDN6, EPHA2, ADA, TFF3, ORM2, TGFBR1, IL18R1, CYBB, POU2AF1, ROBO2, RELA, POSTN, MB, CYP2B6, RORC, CD226, IL17RA, MMP12, THBS2,
ENG, TIGIT, MAP3K5, THBS1, SPHK2, CD36, TXN, MIF, MBL2, NOD1, CCL17, FLT4, CSF1R, ENPP7, JAK3, TSLP, ZNF107, IL36RN, IL10RA, APOC3, LTA, HLA-DPB1, STAT5A, HES1, CHUK,
TACC3, GDF15, ITGA2, BCR, CLDN9, SPN, IFNL3, CFC1, GHRL, DEFB1, SHTN1, BCL2L11, CYP2C8, CYP3A5, IGF2, DZIP1L, PLAT, TNFRSF1B, RXRA, ZEB1, SPIB, SLC27A5, AP1S3, TNFRSF21, TNFRSF9,
APOH, DCDC2B, NOX4, SNAP47, RELB, RETN, RFXANK, CTSL, IL21, TFRC, DHX9, EZH2, CPB1, CHI3L1, MAP2K1, ITIH4, PRL, ANXA4, UBAC1, TNFRSF4, NF1, F8, SSTR5, ANGPT2, RBPJ,
TNPO3, NCR2, HSPA4, CLDN18, LGALS9, NOG, CASP9, TNFRSF13C, ABCG2, TACR1, TNFRSF14, CCL19, CLEC16A, OPCML, IL11, IGF1R, MGAM, PARP1, MALT1, ACR, IFIH1, CLDN11, VPS33B, CD63, NLRP6,
FBXW7, DHRS9, NKX2-3, UBR2, G6PD, INSR, AANAT, HBEGF, CDK4, TMEM201, XIAP, BSG, FOXA3, NUDT15, AXIN1, ITGA1, H3C13, TRPV1, SELP, CDH17, CTRC, SCARB2, GPX2, CCL28, H3-5,
H3-4, H3C12, CMA1, FCGR1A, SI, TNFRSF11B, CCR3, WT1, REG3A, CCL7, LPL, ETS1, AKR1C4, GPX3, H3-3B, AOC1, IRAK1, CHRM3, REG1A, GPX7, CCR8, SEPTIN9, ARRB1, KRT5, CYP1A1,
ABL1, AMY2A, PGR, TIMP2, IKBKG, KLRG1, DAPK1, CLDN23, CARD10, COL3A1, S100P, CADM1, ENTPD2, MANBA, AXIN2, SLC2A1, CLEC4E, CTSS, DKK1, XBP1, ZSCAN18, TNFRSF13B, GPX6, S100A12, GPX5,
PSMD10, GPX8, CD33, ROS1, MEN1, BTK, CLDN8, TRAF3, GNMT, FIP1L1, GABBR1, ACVRL1, CCL22, FGF13, KLHL12, TGFB3, IRF4, CARD14, IL16, TIMP3, NOTCH3, ANGPT1, CYGB, ITGB1, PAX5,
FASN, ARID1B, EZR, DUOX2, IRF8, SLC22A1, KLK3, GRP, LY96, CDC42, MYH14, NOX1, SLAMF7, LAMP1, ESR2, SP140, WNT7B, IDO2, DLG5, NPY, AHSG, TLR8, PTX3, SNAI2, LBR,
PSCA, CST3, SLC22A7, NKX2-1, IRF1, S1PR1, FOXL1, PPY, SERPING1, ORMDL3, CALR, IRF3, TAGAP, CEACAM8, FAH, MICB, RASSF1, TRAF6, GPNMB, FCGBP, NR4A1, NAMPT, APOC2, KRT17, ITGA4,
C4A, CCL8, SLC26A3, TEK, HLA-DRA, PIK3R1, LOC102723996, HSP90AA1, MMP8, FGF23, PRDM1, BMP3, IL3RA, CXCL6, NLRP1
